# gastrointestinal tract polyps

Organism: Mus musculus (genes given as human orthologs)
Source: Harmonizome dataset MPO Gene-Phenotype Associations
Set type: phenotype
Association: gene-phenotype associations from phenotyping studies of knockout mice
Measurement: association by various assays depending on phenotype

abnormal tissue masses that protrude into the lumen of the gastrointestinal tract and are tethered to the wall of the gastrointestinal tract (Mammalian Phenotype Ontology, MP_0010352)

Genes (11):
- PPARD (peroxisome proliferator activated receptor delta)
- MCM2 (minichromosome maintenance complex component 2)
- TP53 (tumor protein p53)
- PRKDC (protein kinase, DNA-activated, catalytic subunit)
- SMAD4 (SMAD family member 4)
- STK11 (serine/threonine kinase 11)
- PTEN (phosphatase and tensin homolog)
- MSH2 (mutS homolog 2)
- AHR (aryl hydrocarbon receptor)
- CDX2 (caudal type homeobox 2)
- APC (APC regulator of Wnt signaling pathway)

Link: http://www.informatics.jax.org/searches/Phat.cgi?id=MP:0010352
